# JUNB (JunB proto-oncogene, AP-1 transcription factor subunit)

Organism: Homo sapiens
Source: ChEA3 tissue library, brain
Content: genes co-expressed with the factor in samples of this tissue

Co-expressed genes (300):
ZFP36, GADD45B, LAPTM5, CD74, RHOB, HCLS1, C1QC, HLA-E, CTSZ, SPI1, CD81, RGS1, PARVG, CEBPD, C1QB, PIK3R5, CTSD, C1QA, TSC22D4, HLA-B, IGFBP7, CD14, BHLHE40, HLA-C, NUCB1,
CSF1R, ARHGDIA, HLA-DRB1, DPP7, APOE, GRINA, BSG, TRIM47, HLA-A, GAS2L1, LTBP3, ITM2C, FAM20C, CYBA, DUSP1, CLPTM1, ITGAM, FURIN, C3AR1, CD53, GSN, FCGR3A, SLCO2B1, PNPLA6, GBP2,
ARC, TREML1, CST3, RAB5C, ARHGAP4, SERPINA3, NCF4, TNFSF12, VSIR, MLF2, HTRA1, MAFK, APBB1IP, S100A9, SHISA4, TMEM259, TYROBP, CTSB, ACADVL, CSPG4, AGT, FKBP8, NBL1, CHI3L1, CSRP1,
PER1, GPX1, CDC42EP1, CAPNS1, GFAP, HSPB8, MT2A, FOSB, PLXND1, TMBIM1, HLA-DPA1, EFEMP2, CTSA, NAPA, PCDHGC3, PTGDS, ARAP1, NDRG1, LCP1, IRF2BP1, TNS2, PLVAP, IL10RA, SEC14L2, VWF,
GRK2, ALOX5AP, TICAM1, KLF2, SASH3, CHPF, SCAF1, PPP1R12C, AP2M1, SGK1, TNFRSF14, RUSF1, C3, ADORA1, ARF5, NHERF2, ANAPC2, RASD1, SRGN, CENPB, LAMP1, ZNF358, ABHD8, GUK1, PSAP,
TPP1, JUN, MAP1LC3A, TFE3, MTSS2, FLOT1, CYBB, CLU, PCSK1N, NFIX, ABHD12, HLA-DRA, FBXW5, TIMP2, ZBTB47, MAOB, CRYAB, SELENOP, GIPC1, CD300A, CTSH, ATP6AP1, TESK1, CLIP2, RAB7A,
ZYX, BCL2A1, PLD3, COL16A1, USF2, COPZ2, RP11-295K3.1, GNAI2, PTPA, ENG, PFKFB3, MAPK8IP1, WBP2, RAB3IL1, CAPG, RAB1B, ITM2B, ABI3, SPATA20, INF2, ITPK1, OGFR, EBI3, ANGPTL4, CXCR1,
LRRC32, B2M, ACSL5, ITGB2, PEA15, CCR5, PFKP, SUN2, UNC93B1, BTBD2, RAB11B, TRBC1, SH3TC1, COPE, GATM, PPP6R1, PARP10, NR4A1, PRKCSH, NR1H2, YPEL3, TLE5, IGSF8, FCGRT, NCOR2,
SLC22A17, MGLL, PIP5K1C, MINK1, TSC22D3, HCK, LMO2, SPP1, ATP6V0E2, IBSP, NPDC1, PLXNB3, ACTN4, PBXIP1, EPHX1, ARFGAP1, ANXA6, PRKACA, APLP1, INTS1, GSK3A, APOC4-APOC2, DVL1, NSMF, NACC2,
SIRT2, PLEKHB1, ARF1, PCDHGB2, SIRPA, DGKZ, GIT1, BIN1, ACO2, GDF1, CSRNP1, AGAP3, CTSF, CERS1, HMOX1, ITPKB, MICALL2, C1R, PFKL, TMEM59L, TNS1, ZCCHC24, ATP13A2, APLNR, TREM2,
OSM, TMIGD3, SNTA1, EVI5L, ZNF385A, HCN2, RPS6KA4, PYGB, AP2A1, TNK2, FCGBP, MTCH1, UBALD1, CH25H, HLA-DMB, RAMP1, MAP4, ARID5A, MLC1, CEBPA, FGR, CAPN1, ARHGEF4, IDUA, C1QTNF1,
ATP6V0C, CADM4, ARHGAP23, ZER1, BCL2L1, FAM107A, KIFC2, RGCC, FXYD1, PLEKHM2, BCL6, NFIC, RHBDL1, GDI1, PLEC, NACC1, GAA, ADAM15, TIMP1, GNB2, PADI2, S100B, RHOC, GPC1, GPAA1
